Organism: Mus musculus
Source: miEAA, miRWalk GO mature

microRNAs (15):
- mmu-miR-124-3p
- mmu-miR-149-5p
- mmu-miR-15a-5p
- mmu-miR-181a-5p
- mmu-miR-190a-5p
- mmu-miR-24-3p
- mmu-miR-26a-5p
- mmu-miR-30e-5p
- mmu-miR-324-3p
- mmu-miR-340-5p
- mmu-miR-34b-5p
- mmu-miR-541-5p
- mmu-miR-758-3p
- mmu-miR-7b-5p
- mmu-miR-9-5p

microRNA set: GO0008333 endosome to lysosome transport
